Set: PMC8024315-42003 2021 1970 MOESM5 ESM.xlsx-Supplementary Data 2-Supplementary Data 2 The Upstream TFs And REs Regulating ALX1 ALX1
Species: Homo sapiens
Database: Enrichr library Rummagene transcription factors
Study: PMC8024315
Set type: gene sets mined from supplementary tables of open-access papers
Resource: https://rummagene.com/

Genes (289):
FOXB1, MEIS3P1, TEAD2, MYCN, ELK1, FOXO3, HES1, ETV6, HMX1, TLX2, SOX14, AR, CEBPG, HEY1, HOXA1, DLX3, ALX3, SHOX2, PPARA, USF1, YY2, RXRB, CEBPA, MYBL1, ESRRA,
HOXB5, PRRX1, FOXD1, MEIS3, PAX3, DLX2, BARX1, LMX1B, ZBTB7A, DBP, FOXO6, ZBTB33, TCF7L2, FOXD3, HNF1A, FOXC1, TFEB, POU5F1, HOXB2, PITX3, MYB, TFAP4, ELK3, YY1, FOXP2,
SOX11, HEY2, CREB3L1, ASCL1, LBX2, NFE2, TCF12, RORA, FOXS1, MAZ, ONECUT1, POU3F3, NR1H2, IRX2, NEUROD2, LEF1, SP3, LHX4, NFIC, THAP1, LYL1, TFCP2, EMX2, POU3F1, TCF7L1,
HOXD3, POU2F3, MLXIP, SOX3, IRX1, GATA1, CLOCK, KLF3, E2F4, TCF4, SPDEF, CDX1, TBX2, FOXO1, IRX5, ETV5, HOXC5, HOXB3, ZBTB12, E2F6, BARHL1, SOX18, NR2F1, MXD4, GATA2,
ZEB1, SOX13, FOXJ3, SOX4, MEIS3P2, GMEB2, FLI1, RUNX2, E2F7, ETS2, TEAD1, DLX4, TRIM28, ETV3, HOXA3, KLF12, GSX1, E2F1, CUX1, HOXB4, HOXB6, EBF1, HESX1, CEBPB, TFAP2B,
PAX7, EN2, TEAD4, RARA, ZFX, FOXC2, GABPA, SOX10, RXRG, ZNF281, BHLHE40, RUNX3, HOXB8, TEAD3, KLF4, NFE2L1, NR1H3, NFE2L2, TFAP2A, TEF, POU6F1, TFE3, POU2F1, MNT, ETV4,
ZNF711, IRX3, TAL2, ARID5A, ERF, SP7, PDX1, CEBPD, SOX21, IRF3, SOX7, HOXD4, FOXK1, CTCF, PRRX2, FOXP1, NFIL3, FOXP4, RARG, ETV1, NRF1, FOXA1, LHX2, ZNF740, FOXL1,
NR1D1, TFAP2C, E2F3, VSX1, SOX15, NR2F6, SOX8, KLF16, HOXA5, ARNT, IRF1, MEIS1, HEYL, FOXD2, CEBPE, SOX9, MSX1, ARNT2, FOXK2, IRF2, HES2, TBP, SP2, ZNF410, NFIA,
NFIB, PKNOX1, THRA, ERG, DLX1, MAFG, GBX2, ELF2, E2F5, TGIF2, FOXO4, HES7, NEUROG2, SMAD4, SRF, ETS1, HOXA7, EGR1, MEIS2, PHOX2A, SOX12, SP4, USF2, HOXC4, SP1,
VSX2, RXRA, RFX7, CUX2, MAX, REST, SOX2, SMAD3, SOX6, ELF1, ELK4, TCF3, E2F2, FOXP3, NFATC1, MYBL2, MZF1, ATF3, LHX8, TGIF1, DMBX1, FOXJ2, HOXA2, MSX2, RARB,
HOXB7, RFX5, ALX4, NR3C1, ID4, NR2C2, ARID3A, POU5F1B, POU3F4, ALX1, LHX6, PITX2, FOXL2, FOXM1, BHLHA15, FOXG1, POU3F2, RHOXF1, POU2F2, SOX5, JDP2, TFAP2E, PKNOX2, ID1, PATZ1,
ZIC2, NR2F2, PPARD, MEOX2, KLF13, ELF4, BBX, CREB3L2, ID2, TCF7, HIF1A, ARID3B, MXI1, EN1
